pronephric nephron tubule development (GO:0039020)
Homo sapiens, miEAA, GO Annotations indirect mature

microRNAs (4):
- hsa-miR-192-5p
- hsa-miR-200c-3p
- hsa-miR-215-5p
- hsa-miR-23a-3p
